# regulation of cell morphogenesis

Organism: Macaca mulatta
Source: Gene Ontology annotations
Aspect: biological process
Evidence codes: IEA electronic annotation

Any process that modulates the frequency, rate or extent of cell morphogenesis. Cell morphogenesis is the developmental process in which the shape of a cell is generated and organized.

Genes annotated directly: involved in, IEA (10):
BCL9L, CLDN3, CLDN4, CNTN2, CSF1R, FERMT2, FMNL1, FMNL2, FMNL3, SPARC

Further genes annotated to more specific terms (117):
A0A5F8A3D7, ALDOA, ANKRD27, ANXA1, ARAP1, ARHGAP18, BAMBI, C7H15orf62, CAPRIN1, CAPRIN2, CCL11, CCL13, CCL3, CCL7, CD44, CDC42EP1, CDC42EP3, CDC42EP4, COCH, CORO1B, CORO1C, CPNE5, CPNE6, CPNE9, CRK,
CUL7, CUX2, DBN1, DLG1, DMTN, DNMBP, ENPP2, EPS8, ERMN, EZR, F11R, FAM171A1, FBXW8, FES, FGD1, FGR, FZD4, GPRASP3, HCK, HEXB, HPN, ITSN2, KANK1, KDR, KIT,
MAP3K13, MKLN1, MSN, MUL1, MYH10, MYH14, MYO10, MYO9A, NEDD4L, NF2, NHERF1, NTNG1, NTNG2, OBSL1, OSTN, P2RY1, PAFAH1B1, PALM, PALM2AKAP2, PALM3, PALMD, PARVA, PARVB, PARVG, PDPN,
PEAK3, PLAA, PLXNB1, PLXNB2, PLXNC1, PLXND1, POPDC1, PRKDC, PRKN, PTK2, PTK2B, RAB21, RAC1, RAC2, RAC3, RASAL1, RDX, RELN, RHOBTB1, RHOBTB2, RHOG, RIMS1, RIMS2, RREB1, SEMA3E,
SEMA4A, SEMA4D, SMURF1, SRC, SS18L1, SYNE3, SYT1, SYT17, SYT2, SYT3, SYT4, TAOK2, TBCCD1, UNC13A, VEGFA, VIL1, WNT5A

Identifier: GO:0022604
Parent terms: is a regulation of anatomical structure morphogenesis
Regulates: regulates cell morphogenesis
Child terms with annotated genes: regulation of cell shape (71); positive regulation of cell morphogenesis (14); regulation of neuron projection arborization (6); regulation of dendrite extension (19); regulation of platelet formation (1); regulation of lamellipodium morphogenesis (9)
